Relations of Homo sapiens B4GALNT1 in MSigDB transcription factor motif sets, through Pathway Commons

B4GALNT1 has its expression controlled by ESR1; ETS2; GATA4; MAZ; MYB.